microRNA set: histone H2B ubiquitination (GO:0033523)
Species: Homo sapiens
Database: miEAA, GO Annotations indirect mature

microRNAs (3):
hsa-miR-26b-5p, hsa-miR-5692a, hsa-miR-6507-5p
